# rod photoreceptor outer segment

Organism: Xenopus tropicalis
Source: Gene Ontology annotations
Aspect: cellular component
Evidence codes: IBA biological aspect of ancestor

The outer segment of a vertebrate rod photoreceptor that contains sealed membrane discs that are not connected to the ciliary membrane and containing rhodopsin photoreceptor proteins.

Genes annotated directly (3):
- gucy2f (guanylate cyclase 2F, retinal): is active in, IBA
- spata7 (spermatogenesis associated 7): is active in, IBA
- LOC100493599 (spermatogenesis-associated protein 7 homolog): is active in, IBA

Identifier: GO:0120200
Parent terms: is a photoreceptor outer segment
